Organism: Rattus norvegicus
Source: miEAA, miRWalk GO mature

microRNAs (1):
- rno-miR-214-3p

microRNA set: GO0001759 organ induction
